Organism: Homo sapiens
Source: Rat Genome Database Pathway Ontology annotations
Evidence codes: EXP inferred from experiment

Genes annotated directly: EXP from SMPDB (10):
- CYBA (cytochrome b-245 alpha chain)
- CYBB (cytochrome b-245 beta chain)
- DUOX1 (dual oxidase 1)
- DUOX2 (dual oxidase 2)
- NOX3 (NADPH oxidase 3)
- NOX4 (NADPH oxidase 4)
- SLC26A4 (solute carrier family 26 member 4)
- SLC5A5 (solute carrier family 5 member 5)
- TG (thyroglobulin)
- TPO (thyroid peroxidase)

Pathway: thyroid hormone biosynthetic pathway
The major thyroid hormones thyroxine (T4) or tetraidothyronine and triiodothyronine (T3) are the major thyroid hormones produced via processing of thyroglobulin precursor. T3 is the active hormone and is derived from T4 by the action of deiodinases.
Identifier: PW:0002521
Parent terms: part of thyroglobulin processing pathway
